mantle zone of m2AL
Mus musculus (genes given as human orthologs), Harmonizome dataset Allen Brain Atlas Adult Mouse Brain Tissue Gene Expression Profiles

Set type: tissue
Association: gene-tissue associations by differential expression of gene across tissues
Measurement: gene expression by in situ hybridization

High expression (166):
FAM120C, PPIL4, CCDC17, FAAP24, OR51D1, NINL, WRN, IFNA4, CECR2, NUP35, SPMIP5, RCE1, BFSP1, NEK3, OR8I2, WBP2NL, MAP3K13, HAUS6, PLCXD3, GXYLT1, SETX, RTKN2, GPR183, CIP2A, RRAS,
SLX4IP, ASGR2, TRPV6, NPHS1, VSIG10L, C19orf38, MPL, BNC2, RLIG1, ANKRD44, SUN3, ITPR3, ATPSCKMT, RGS9BP, IBSP, MSC, PCCA, KRT39, WNT5B, WASHC4, AP1S2, IL2RA, MED1, SHROOM4, ZNF469,
SARS2, MMP27, TXNDC8, FAM3B, KIZ, IL23A, ZNF182, TINF2, CEP192, PSMB9, TCEANC2, ABHD15, TTN, USP35, RNF212, DDX28, PDCD2L, SSMEM1, EXD1, LRRC61, DHX35, SNX30, CGAS, MECOM, GRPEL2,
TAS2R4, CBFB, ANGPTL4, PHAF1, PRDX4, NR2E1, SLC35H1, AIP, DZIP3, ZNF226, FERMT1, RNASE12, PRKAG3, VAMP4, CLEC12B, PARP10, LYPD6B, TTC16, RHOH, C10orf53, ADGRG6, GKAP1, LY6G6D, DPYS, NEUROD4,
DLG5, INVS, EPHB1, IDI1, PLXNA1, PHTF1, CLDN7, CD83, DSCAM, IL33, PAX5, COMMD1, APOC4, ZNF692, SLC26A3, HJURP, PEDS1, MARCHF11, CASP9, WT1, S100A13, CDCA5, AP1M2, MAPKAPK3, RHBDL2,
APOH, IL18RAP, RPE65, RUFY1, CNOT6, GFOD2, SLC16A3, C1orf185, SRPK3, RWDD2A, OR4B1, CXCL2, INTS3, GTPBP8, ZNF711, SEMA7A, SEMA3F, ZDHHC12, RDX, PARP14, CDC7, PLSCR5, TRIM7, HSF4, HTR2C,
NFKBIB, CUBN, MCAM, FBXO25, SPATA33, LMLN, TERF2IP, RPS8, SHROOM2, UBE2E1, BTNL9, GIMAP6, NT5C1A, IL38, GKN2, SLC2A2

Low expression (222):
DMBT1, PHF21B, ARL15, ARF6, LRRD1, IL6R, LCLAT1, OR1S1, GALNT7, ACMSD, UCP2, TAF12, DPYD, DAZ2, PYROXD2, MCM4, PCIF1, CIMIP4, IRAK1BP1, PGBDF, CDC20, SPMIP8, SULT1C2, HBP1, FANCG,
C20orf173, ERI1, TMEM247, SIM1, MAGEB1, MATN2, HARS2, SOCS6, ZNF608, CEP57L1, ZNF616, C1orf210, APLF, WDR86, MACIR, QRFP, SWSAP1, ACER1, WDR27, SYT8, AUNIP, MYH3, REG1A, ZNF14, TGFBR2,
NUBPL, LY6G5B, YBX1, KLHL15, AAR2, SETDB2, STON1, TSSK4, MFRP, IZUMO1, AQR, NT5DC2, GLTPD2, FXYD1, ARHGAP25, GRHL1, NPBWR1, FARS2, DLGAP3, L3HYPDH, UFSP1, ACTN4, APOF, KRT31, SHISA2,
LOC100129924, ACSL4, NR2C2AP, CCT6B, BRICD5, ZNF208, HAUS1, HEATR6, SARDH, SLC75A1, STRC, ZBTB35, GJA8, SLA2, ZCCHC9, NRAS, SEC31B, JPT2, ZNF865, FCGBP, CXCR1, CIMIP5, ABHD17C, GABPB2, TRPC6,
ZFP82, GALNT4, ADAMTS18, OTOR, RBP4, SPATA31G1, LOC100130301, ZBTB22, ZSCAN10, ALKBH1, SEC16B, PWP1, EFL1, GSX2, PON3, OR1B1, STK3, PADI1, BAIAP2L2, IQCE, SLC10A1, AIF1, EPPIN, LARP1, CMPK1,
ACOT1, SLC30A4, CAMK1G, BSX, CLCA4, DDAH2, FEZF1, XKR9, FGF8, LAIR1, THNSL2, INAVA, SLC51B, SLC33A2, LRRC55, MOV10L1, CCDC54, RFC1, KIF11, DPPA4, TRIR, MORN2, PTS, HSF2, UNC119B,
FGF16, C5AR2, PRSS38, UGT2B7, ABHD5, HOXB3, PLIN1, CD226, ARSK, ARPC5, SRBD1, FYB2, AZIN1, EIF2AK1, HOXD13, ANKDD1B, TEX26, WFDC8, AMER3, LOC101929327, GRAP2, TMEM114, NUCB2, ICE2, HTR3A,
CFLAR, BRME1, NMT2, CCND2, FOXR1, DERA, CPXCR1, YAP1, COMMD2, C1QTNF7, CCDC185, DCPH1, C10orf62, CYB5R4, FANK1, CRYM, OR9Q1, TRAM2, NUF2, VPS16, POC1A, PKN2, BPIFA2, PPFIA2, WEE2,
DLGAP5, AK4, CSNK1G3, SAPCD2, GET4, ACVR1C, C1QB, PSMD8, CCDC68, BHLHA15, GLG1, TAS2R41, PPEF2, ARMH1, PI4K2B, ADI1, ELF4, RGS1, IFT70A, FBXO42, FILIP1, SLCO6A1
